DGIdb Drug Targets 2026
Organism: Homo sapiens
Source: Harmonizome
Sets of proteins targeted by drugs by data aggregation

HUMAN GIP(3-42)NH2: GIPR
LB-100: PPP5C, PPP2CB, PTPA, PPP2CA, TP53
PROLACTIN G129R: PRLR
TSP-1 MIMETIC FUSION PROTEIN CVX-045: THBS1
NEUROTROPHIN-3: NGFR, NTRK3
COMPOUND 10F [PMID: 24556381]: ELANE
[125I][DES-GLY10,D-ALA6]GNRH N-ETHYLAMIDE: GNRHR
ORG 12962: HTR2B, HTR2C, HTR2A
PG-106: MC3R
CYCLOPENTENYL CYTOSINE: CTPS1
PROFLAVINE: HTT, POLK, EHMT2
SBI-0206965: ULK1
CHLORPYRIFOS-METHYL: KAT2A, VDR, NFE2L2
  An organic thiophosphate that is O,O-dimethyl hydrogen phosphorothioate in which the hydrogen of the hydroxy group has been replaced by a 3,5,6-trichloropyridin-2-yl group. (Chemical Entities of Biological Interest Ontology, CHEBI_34632)
CYCLIC INSL3 B-CHAIN ANALOGUE 6: RXFP2
COMPOUND 10I [PMID: 23084894]: GRM1
CONESSINE: HRH2, HRH4, HRH3, HRH1
FMET-MET-TRP-LEU-LEU: FPR1
COMPOUND 39 [PMID: 41770619]: KRAS
[125I]ANP (HUMAN): NPR3, NPR1
[11C]BUTYLTHIO-TZTP: CHRM1
P54: SCYL1
[125I]KISSPEPTIN-14 (HUMAN): KISS1R
GHRELIN: GHSR
ANTIANXIETY AGENT: KCNH2
MS8815: VHL
TRILACICLIB: CDK6, RB1, CDK4, CDK7, CDK9, CDK2
VARIANT MCH: MCHR1
CITALOPRAM HYDROBROMIDE: SLC6A4, KCNH2
RECOMBINANT ALPHA CHEMOKINE: CCL21
MEPENZOLATE: HCAR3, HCAR2, CHRM5, CHRM4, CHRM2, CHRM3
